Organism: Homo sapiens
Source: ChEA3 tissue library, breast
Content: genes co-expressed with the factor in samples of this tissue

Co-expressed genes (300):
ZNF793, ZNF713, GABPB2, ZNF726, ZNF383, CA5A, C2orf81, ZNF829, ABHD18, ZNF766, C5AR2, ZNF8, OLA1P3, IDO2, SLC25A16, RP11-111M22.2, ZNF850, ZNF345, CLNK, HELB, MTO1, C2orf92, FAM153B, ACBD7, DNAL1,
ZNF891, ZNF483, ABRAXAS1, SMG1P7, CCL16, THAP6, NANOG, DRAXIN, ZNF765, PLCXD1, SCAI, ZNF556, SLC35E3, ZNF665, ZNF506, RPS6KA5, DAPK2, HYKK, LRRC57, RASEF, SNX29P2, CHST6, ZNF599, SAG, SLC4A5,
ZNF154, ZBTB25, ZNF283, NMNAT1, MORN3, TMEM116, AGO3, MAPKAPK5, RAD51D, ZNF605, METTL2B, RNF125, MS4A10, ZNF554, AICDA, SEC14L6, ZNF430, DDX25, ASPA, SLC36A2, GTF2IRD2, GPR82, ZNF321P, ZNF429, AP4S1,
ZNF396, TVP23C, ZNF568, CACNG8, RP11-169L17.3, GPALPP1, XPNPEP3, KLRD1, ZKSCAN3, LRRC36, ZNF844, HINFP, OR7D2, RILPL2, CCDC125, CYP3A5, SANBR, ZNF674, AP006285.1, AP006285.2, CCDC30, ZNF347, PSPN, SLC19A4P, WDR17,
IL12RB1, DPY19L2P2, ZNF714, MPV17L, TLCD3B, CYB5R5, ZNF677, EFCAB11, ZNF566, GALR1, ACOT11, CHST12, TCF23, TMEM236, LRP2BP, OPRD1, RP1-296G17.3, TPTE2P2, ATCAY, TYW5, RP11-2I17.1, SLC51A, PPP5D1P, MYOZ3, ZNF546,
CTD-2245F17.3, SMIM31, CFAP221, ATP1B4, CRX, ATP6V0A2, LRIG2, LRRC74B, FFAR4, ZNF280D, NKAP, NME6, ZNF619, ZNF562, RP11-307A17.2, BCL2L14, CASP16P, AC110926.4, TMEM266, LRRC2, FCAR, TMEM192, ZNF431, LINC02210, CA5B,
PKD1L2, MCF2L2, AC156455.2, OPA3, TRMT10B, SLC16A10, VWA5B1, TCEANC2, CORIN, POU5F2, ZNF225, CROCCP3, NPFFR1, ALG11, RP11-252A24.2, CNR2, ZNF716, MDS2, P2RX7, ZNF774, CSPG4P12, TCERG1L, RP11-308D16.2, TRMT9B, RP11-455G16.1,
ZNF19, FGF13, LRTOMT, RILPL1, MTCO1P25, ZNF675, ATP6AP1L, MRNIP, SLC7A14, SLC24A4, ZNF780B, IFT22, GEMIN6, WHAMM, SSBP2, ORAI2, MAS1, MTFMT, NIBAN3, BCLAF3, NPHP1, RP11-231P20.2, RP11-266I3.1, WDR31, ZNF445,
ZNF70, SLC27A5, RP11-339B9.1, CCDC158, KCTD19, RP11-617J18.1, DDX50P1, DACT3, CRYZL1, ZNF385C, YIPF4, PRND, KIR3DX1, KCNN3, ZNF611, SFI1, SLC15A1, SLC26A8, NPAP1, GTF2IP7, FSD2, LCTL, AC136289.1, UQCRHL, FBXO48,
C17orf75, RP11-804M7.1, ZNF684, HLA-L, RP11-1016B18.1, IZUMO1, CFLAR, RP11-15G8.1, MIR9-1HG, DUSP28, MED9, PRDM7, CRPPA, ZNF549, DCDC1, WTIP, RP11-10O17.1, SCN3B, MEIOC, TOGARAM2, RDH13, MTRFR, ATP1A4, AGBL1, SWSAP1,
CNKSR3, ZNF519, TNNT2, IGHVII-30-43, ZNF268, UNGP1, NOS1, LRRTM4, RP5-1000K24.2, RP11-44D5.1, NR5A2, RP11-58E21.1, DHODH, RNF115, RP11-74M13.4, ARSG, PTPRVP, CCNB3P1, ZNF470, MRPS17P1, ZNF90P3, ZNF667, POLR1HASP, FTO, FCRL2,
CYSLTR1, MANSC1, AC016712.1, RP11-646I6.3, LRMDA, HAP1, BNIP3P37, MAP3K15, ASB3, ZNF583, MRLN, TSPAN10, OTOA, KLHL33, HYAL4, ZSCAN2, NLRP12, SMAD2, FAM227A, CTD-2521M24.4, VSIG1, ANKRD44, GSTO2, HEMK1, ZNF440

Transcription factor: ZFP14 (ZFP14 zinc finger protein)
